antineoplastic-agents
Homo sapiens, Harmonizome dataset Phosphosite Textmining Biological Term Annotations

Set type: biological term
Association: protein-biological term associations by occurrence of biological term in abstracts of publications describing phosphosite on protein
Measurement: association by text-mining

Genes (135):
SRC, LATS2, KRAS, STAT5A, MKNK1, PPP1CA, CCND1, CHEK1, GSK3B, H3C1, PPP1R13L, IRS1, MMP14, CHUK, MAP2K1, MYC, MAD2L1, BIRC5, TRIM28, MAPK7, CRKL, LGALS3, RET, RXRA, CDK5,
PTK2B, JUN, CDKN1B, PEAK1, EGFR, BLM, DCK, RPS6KB1, LCK, PPP1R12A, INPPL1, CASP7, AURKA, MAPK8, CENPA, PGR, GSTP1, ABL1, SYK, CDC25B, PRKCZ, MAPK3, HSPB1, NFKBIA, SPTLC1,
IL6ST, ERBB2, PRKDC, AATF, MAPK1, ATR, BMX, PTPN1, NBN, CHEK2, EIF2AK3, STAT1, BRCA2, CBL, POLR2A, BAK1, AURKB, TGFBR1, IKBKB, SIRT2, BCR, NDRG1, CREB1, CACYBP, PRKRA,
SMC1A, CDKN1A, PDZK1, MCL1, FOXO1, MTOR, MAPK9, MET, CDC25C, PTPRA, STAT3, DOK2, RPLP2, GSK3A, TACC3, MAPK14, PXN, NFATC2, AKT1, H2AX, H3-3A, ELAVL1, EIF4E, MAPT, BAD,
ADD1, PTK2, NR2C1, BCL2, IKBKG, PDHA1, EZR, RUNX1, TXN, PDPK1, VIM, KIT, CLDN7, PPP2CA, TP63, MAPKAPK2, PML, XIAP, PTEN, EIF2S1, RAD51, PRKAA1, RPS6, RELA, CDK1,
WBP2, SNAP91, ATM, DDX5, ERBB3, RB1, SHC1, PRKCD, TP53, EIF4EBP1
